# combined oxidative phosphorylation deficiency 20

Organism: Xenopus laevis
Source: Alliance of Genome Resources disease annotations
Evidence codes: IEA electronic annotation

A combined oxidative phosphorylation deficiency that has material basis in homozygous or compound heterozygous mutation in the VARS2 gene on chromosome 6p21.33.

Associated genes (1):
- vars2.L (valyl-tRNA synthetase 2, mitochondrial L homeolog): implicated via orthology, IEA based on VARS2 (Hsa)

Identifier: DOID:0111478
Synonyms: COMBINED OXIDATIVE PHOSPHORYLATION DEFECT TYPE 20; COXPD20; VARS2-RELATED CONDITION; VARS2-RELATED DISORDERS
Parent terms: is a autosomal recessive disease; is a combined oxidative phosphorylation deficiency
